Organism: Homo sapiens
Source: Harmonizome dataset PFOCR Pathway Figure Associations 2024
Set type: pathway
Association: protein-pathway associations extracted from figures in published literature
Measurement: association by literature curation

Genes (10):
- AIM2 (absent in melanoma 2)
- CGAS (cyclic GMP-AMP synthase)
- CXCL10 (C-X-C motif chemokine ligand 10)
- IFNAR1 (interferon alpha and beta receptor subunit 1)
- IL6 (interleukin 6)
- IRF3 (interferon regulatory factor 3)
- PQBP1 (polyglutamine binding protein 1)
- STAT1 (signal transducer and activator of transcription 1)
- STAT2 (signal transducer and activator of transcription 2)
- TBK1 (TANK binding kinase 1)

Set: PMC11018843__F2
Alzheimer’s disease (AD) and cytosolic DNA sensors (Pathway Figure Optical Character Recognition, )
Study: PMC11018843
Link: https://pfocr.wikipathways.org/figures/PMC11018843__F2.html
